glycine transport (GO:0015816)
Drosophila melanogaster, FlyEnrichr library GO Biological Process GeneRIF

Set type: genes linked to the term through PubMed papers that mention both

Genes (10):
Nup214, N, comt, neur, Nup153, Ntl, Delta, Mlp84B, Art1, caz
